Organism: Homo sapiens
Source: ChEA3 tissue library, fibroblast
Content: genes co-expressed with the factor in samples of this tissue

Co-expressed genes (300):
SINHCAF, USP44, ZFP42, CRIP3, ESRP1, CRIPTO, VRTN, SNRPN, TUNAR, CXADR, KDF1, AIF1L, MAL2, TERF1, JARID2, LIN28B, SALL4, LCK, F11R, SCG3, L1TD1, GABRB3, LIN28A, JMJD1C, GCNT2,
NKAIN1, EPCAM, MYCN, CD24, CECR2, PIM2, DENND1C, CHD7, NANOG, NFE2L3, SALL2, AP1M2, TRIM71, SLC7A3, IGF2BP1, SYT6, TRIM24, CAMKV, PROM1, EPHA1, CCDC88C, RBM47, VASH2, TMEM125, FGFR2,
TDRP, CLDN7, PHC1, HLA-DPB2, CALB1, CCNB1IP1, CRABP1, P2RY1, POU2F1, FHDC1, GRID2, RAB25, UNC13A, CGNL1, FGFBP3, TET1, TTC9, KLKB1, IQGAP2, SORL1, SBK1, PLEKHG6, NR6A1, HTR7, RAB11FIP4,
KCNQ2, LRRN1, AASS, HLA-DOA, FABP6, TSTD1, ABRACL, E2F5, GALNT17, HSD11B2, PHF21B, CBLC, GULP1, IGSF21, SEPHS1, VWDE, DCP2, PRSS45P, LARP7, SACK1F, ARID3B, ADD2, N4BP3, GPR19, EPHX3,
TCF15, CNMD, ADGRV1, C13orf42, COBL, TUBB2B, ZIC2, TC2N, CORO2A, KCNK5, B3GAT1, CLDN6, PLA2G3, KIF21B, GLDC, WNK3, OTX2, TAFA4, POLR3G, MAP7, PROKR2, ACVR2B, WEE1, ENTREP1, ANKRD18CP,
SOX13, NMRK2, PCDH1, KDM6A, BNIP3P9, PROKR1, VANGL2, NLGN4X, FNBP1L, PRSS8, STRBP, CHST4, CBX2, IGDCC3, ARHGAP8, SLC2A3, CNTNAP2, ADCY2, PRKX, ST6GAL1, CLDN10, UGT3A2, YBX2, FAM169A, PTPRZ1,
APELA, PLEKHH1, CDH3, JPH1, SEMA6A, RBPMS2, GPRIN2, CYYR1, ERVW-1, HCN4, PCDH11X, PELI1, CDH1, SPINT1, FZD3, CFAP95, N4BP2, FAR2P2, NSUN7, DGKK, PRKCQ, CERS4, CYP2S1, MT1H, BEND4,
FGFR4, STK26, RPL39L, CACNG5, JADE1, NLRP2, HPN, ALPL, FHIP1A, SRSF7, ZDHHC22, HOOK1, RASL11B, PHC1P1, SYT2, CTC-571O20.1, SELENOV, DUSP16, SLFN13, ABHD12B, ZSCAN10, MBTD1, KLHDC7A, TENT5B, LLGL2,
AGO2, ST6GALNAC3, CALN1, RAB17, PRDM14, PLEKHG4B, RIMKLB, DCAF12L1, SEMA4D, HMGCR, RP11-255H23.2, LARGE2, LSR, WNK2, TIGD1, CCDC169, CCND2, GNAL, ITLN2, PIPOX, ADAM32, GABRP, INPP5F, FLVCR1, CGN,
DSC2, ZNF551, ARL5B, ZNF423, SCNN1A, CRMP1, PDE7A, CUX2, SLC16A1, KRTCAP3, KNOP1, CACNA1B, STOX2, ZNF121, ZBTB44, FGF19, RBM7, MYO5C, ACTN3, IL17RD, KDR, SERINC5, NALF2, CARD11, NLN,
KLHL23, UGP2, RCOR2, AP1S2, GRB7, TESMIN, ENTREP2, CTSV, SLC29A2, ZNF43, RAB3C, TPTEP1, ANO9, GRIK5, ESCO1, AC018641.7, ZBTB39, UGT8, PWWP2A, CDK18, PLP1, PAIP2B, PRKCG, RESF1, FAM222B,
TSSC2, RP11-547M24.1, NUDT10, GDPD2, MTA3, GLT1D1, FDFT1, ESRP2, VMP1, SLC2A14, HMGN3, CXorf65, PALD1, TMEM170A, PTPN6, RP5-862P8.2, WFDC2, CHMP1B, ZNF462, CRYBG2, CCNG1, ACAA2, SPTSSB, RIMS4, IGSF1

Transcription factor: TGIF1 (TGFB induced factor homeobox 1)
